Organism: Homo sapiens
Source: miEAA, miRTarBase mature

microRNAs (30):
hsa-miR-3150a-3p, hsa-miR-6763-5p, hsa-miR-301b-5p, hsa-miR-636, hsa-miR-4725-5p, hsa-miR-4804-3p, hsa-miR-93-5p, hsa-miR-6892-3p, hsa-miR-4652-5p, hsa-miR-2276-5p, hsa-miR-4750-3p, hsa-miR-301a-5p, hsa-miR-4256, hsa-miR-6857-5p, hsa-miR-335-5p, hsa-miR-3144-5p, hsa-miR-642a-5p, hsa-miR-3658, hsa-miR-3191-3p, hsa-miR-218-5p, hsa-miR-2110, hsa-miR-6810-5p, hsa-miR-770-5p, hsa-miR-4259, hsa-miR-450a-2-3p,
hsa-miR-4720-3p, hsa-miR-6778-3p, hsa-miR-544a, hsa-miR-412-3p, hsa-miR-4469

microRNA set: VAT1
